Organism: Homo sapiens
Source: DisGeNET, curated associations
Class: Disease or Syndrome

Associated genes (61):
- LRP5 (LDL receptor related protein 5): score 0.31; CTD; 0 papers
- PTH (parathyroid hormone): score 0.31; CTD; 6 papers
- REN (renin): score 0.31; CTD; 1 papers
- WNT1 (Wnt family member 1): score 0.31; CTD; 0 papers
- TNFSF11 (TNF superfamily member 11): score 0.31; CTD; 1 papers
- ACTG1 (actin gamma 1): score 0.30; CTD; 1 papers
- ADCY5 (adenylate cyclase 5): score 0.30; CTD; 1 papers
- ANXA2 (annexin A2): score 0.30; CTD; 1 papers
- ATIC (5-aminoimidazole-4-carboxamide ribonucleotide formyltransferase/IMP cyclohydrolase): score 0.30; CTD; 1 papers
- CA2 (carbonic anhydrase 2): score 0.30; CTD; 1 papers
- CALCR (calcitonin receptor): score 0.30; CTD; 0 papers
- COL1A1 (collagen type I alpha 1 chain): score 0.30; CTD; 0 papers
- COL1A2 (collagen type I alpha 2 chain): score 0.30; CTD; 0 papers
- CYP19A1 (cytochrome P450 family 19 subfamily A member 1): score 0.30; CTD; 1 papers
- CYP24A1 (cytochrome P450 family 24 subfamily A member 1): score 0.30; CTD; 1 papers
- ENO1 (enolase 1): score 0.30; CTD; 1 papers
- FGA (fibrinogen alpha chain): score 0.30; CTD; 1 papers
- FGB (fibrinogen beta chain): score 0.30; CTD; 1 papers
- GAPDH (glyceraldehyde-3-phosphate dehydrogenase): score 0.30; CTD; 1 papers
- GPD2 (glycerol-3-phosphate dehydrogenase 2): score 0.30; CTD; 1 papers
- GPX1 (glutathione peroxidase 1): score 0.30; CTD; 1 papers
- GSN (gelsolin): score 0.30; CTD; 1 papers
- IDH2 (isocitrate dehydrogenase (NADP(+)) 2): score 0.30; CTD; 1 papers
- IL6 (interleukin 6): score 0.30; CTD; 1 papers
- IL6R (interleukin 6 receptor): score 0.30; CTD; 1 papers
- LTF (lactotransferrin): score 0.30; CTD; 2 papers
- PNP (purine nucleoside phosphorylase): score 0.30; CTD; 1 papers
- TNFRSF11B (TNF receptor superfamily member 11b): score 0.30; CTD; 1 papers
- OXCT1 (3-oxoacid CoA-transferase 1): score 0.30; CTD; 1 papers
- P4HB (prolyl 4-hydroxylase subunit beta): score 0.30; CTD; 1 papers
- PKM (pyruvate kinase M1/2): score 0.30; CTD; 1 papers
- PLEK (pleckstrin): score 0.30; CTD; 1 papers
- POMC (proopiomelanocortin): score 0.30; CTD; 5 papers
- PSMA2 (proteasome 20S subunit alpha 2): score 0.30; CTD; 1 papers
- PSMA5 (proteasome 20S subunit alpha 5): score 0.30; CTD; 1 papers
- RSU1 (Ras suppressor protein 1): score 0.30; CTD; 1 papers
- CLEC11A (C-type lectin domain containing 11A): score 0.30; CTD; 1 papers
- SOD2 (superoxide dismutase 2): score 0.30; CTD; 1 papers
- TGFB1 (transforming growth factor beta 1): score 0.30; CTD; 1 papers
- TLN1 (talin 1): score 0.30; CTD; 1 papers
- TPI1 (triosephosphate isomerase 1): score 0.30; CTD; 1 papers
- TPM4 (tropomyosin 4): score 0.30; CTD; 1 papers
- U2AF1 (U2 small nuclear RNA auxiliary factor 1): score 0.30; CTD; 1 papers
- VCL (vinculin): score 0.30; CTD; 1 papers
- VDR (vitamin D receptor): score 0.30; CTD; 0 papers
- PDLIM4 (PDZ and LIM domain 4): score 0.30; CTD; 0 papers
- KL (klotho): score 0.30; CTD; 1 papers
- WDR1 (WD repeat domain 1): score 0.30; CTD; 1 papers
- GPC6 (glypican 6): score 0.30; CTD; 1 papers
- TUBA1B (tubulin alpha 1b): score 0.30; CTD; 1 papers
- CAP1 (cyclase associated actin cytoskeleton regulatory protein 1): score 0.30; CTD; 1 papers
- CCT2 (chaperonin containing TCP1 subunit 2): score 0.30; CTD; 1 papers
- PRDX3 (peroxiredoxin 3): score 0.30; CTD; 1 papers
- PARK7 (Parkinsonism associated deglycase): score 0.30; CTD; 1 papers
- MGLL (monoglyceride lipase): score 0.30; CTD; 1 papers
- DAAM2 (dishevelled associated activator of morphogenesis 2): score 0.30; CTD; 1 papers
- PGLS (6-phosphogluconolactonase): score 0.30; CTD; 1 papers
- ZDHHC13 (zDHHC palmitoyltransferase 13): score 0.30; CTD; 1 papers
- GORAB (golgin, RAB6 interacting): score 0.30; CTD; 1 papers
- ANTXR2 (ANTXR cell adhesion molecule 2): score 0.30; CTD; 1 papers
- RAB7B (RAB7B, member RAS oncogene family): score 0.30; CTD; 1 papers

Disease: Osteoporosis, Senile
UMLS: C0029459
